Organism: Mus musculus
Source: Enrichr library TargetScan microRNA 2017
Set type: predicted targets of a microRNA
Resource: http://www.targetscan.org/

Genes (1190):
A1cf, Aak1, Abcc6, Abcd3, Abcg4, Abhd15, Abhd2, Abi2, Ablim3, Acad11, Acadvl, Acbd7, Acer3, Ccr9, ACSM2A, ACSM2B, Adam10, Adamtsl1, Adamtsl4, Adar, Adat2, Adcy1, Adcy6, Add3, Adgrg6,
Adgrl1, Adgrl3, Aff2, Ago1, Agpat4, Ahcyl2, Aif1l, Aifm1, AKR1C4, Alcam, Alg12, Alg9, Alpk3, Amacr, Amigo3, Ammecr1l, Amph, Angpt2, Angptl1, Angptl2, Ank3, Ankef1, Ankfy1, Ankle2, Ankrd12,
Ankrd33b, Ankrd34a, Ankrd34b, Ankrd34c, Ankrd40, Ankrd44, Ankrd50, Ankrd52, Anks1b, Ano6, Antxr1, Anxa7, Aoc3, Aph1b, Api5, Apln, Aplnr, Aqp2, Aqp3, Aqp8, Arhgap1, Arhgef33, Arid1a, Arid3b, Arid5b,
Ark2c, Arl1, ARMS2, Arrb1, Arrb2, Asb6, Asb9, Asf1b, Aspm, Aspn, Atf3, Atoh8, Atp10b, Atp11a, Atp2b1, Atp2b4, Atp5f1d, Atxn7, Aup1, Azi2, B3galt6, Bak1, Baz1b, Bbc3, Bcar1,
Bcl3, Bcl7a, Bdnf, Bhlhb9, Bloc1s2, Bloc1s5, Bltp3a, Bltp3b, Bmp3, Bok, Bpifa2, Brd3, Brms1l, Brpf3, Bsn, Btbd7, Btla, C11ORF70, C11ORF95, C12ORF42, C12ORF76, C14ORF180, C15ORF53, C16ORF58, C17ORF102,
C17ORF107, C17ORF47, C17ORF50, C1ORF56, C20ORF203, C2ORF42, C2ORF68, C3ORF30, C4ORF26, C6ORF106, C6ORF89, C9orf72, Ca13, Cabp7, Cacna1e, Cacna2d2, Cacnb1, Caln1, Calu, Camk1g, Camsap1, Camta1, Capn8, Capn9, Capns1,
Cask, Casp14, Casp7, Cass4, Cbarp, Cbln1, Cbx5, Cbx7, Ccdc120, Ccdc141, Ccdc186, Ccdc33, Ccdc34, Ccdc69, Ccndbp1, Ccr1, Cd109, Cd5, Cd96, Cdc14b, Cdc25a, Cdcp1, Cdh19, Cdh8, Cdhr1,
Cdk12, Cdk2, Cdk6, Cdkn2b, Cdon, Celf2, Celf4, Celf5, Celsr2, Cenpq, CENPS-CORT, Cep128, Cers6, Cgn, Chd3, Chd5, Chd9, Chmp2b, Chrdl1, Chrna4, Chst1, Chst10, Chtf8, Cited4, Ckap4,
Ckm, Cldn2, Cldn22, Clec18a, CLEC18B, CLEC18C, Clic5, Clip3, Clrn1, Cmc4, Cmklr1, Cmtm3, Cmtr1, Cndp1, Cnih3, Cnksr2, Cnksr3, Cnot6l, Cntln, CNTNAP3B, Coa4, Cog5, Col17a1, Col1a1, Col4a4,
Col6a5, Col6a6, Colec12, Cort, Cpne1, Cpsf7, Cpxm2, Creb3l4, Crebl2, Crhbp, Crispld2, Crk, Cry2, Csf2rb, Csnk1g1, Csrnp3, Cstf3, CT62, Ctdnep1, Ctse, Cux1, Cxcl12, Cxcl13, Cyb561d1, Cyb5d1,
Cyp17a1, Cyp19a1, Cyp24a1, Cyyr1, D130043K22Rik, Dapk1, Dapp1, DAZ1, DAZ2, DAZ3, DAZ4, Dazl, Dcaf10, Dcun1d1, Ddx21, Ddx60, Dedd, Dennd5a, Dennd6a, Desi2, Dgkb, Dhdds, Dhx32, Dhx40, Dido1,
Dio3, Dip2c, Diras2, Dlg3, Dlgap4, Dlx3, Dmbx1, Dmd, Dmwd, Dnmbp, Dock4, Dpf1, Dpp6, Dscam, Dse, Dsg3, Dtx4, Dvl3, Dydc2, Dync1li1, Dync2li1, Dyrk2, E2f6, Ebf4, Eddm3b,
Eeig2, Efna5, Efnb1, Eif2s1, Eif4e, Eif4ebp2, Eif4g3, Elavl1, Elavl4, Elfn2, Elovl7, Elp3, Eml1, Emx2, Enah, Eng, Eogt, Epas1, Epb41, Epb41l5, Epha3, Epha7, Epm2a, Eps8l3, Erbb3,
Ereg, Erich5, Erlin1, Ermp1, Esm1, Esrp1, Esrrg, Erf, Etv1, Etv6, Exosc2, F2, F2rl1, Faf2, Fam117a, Fam163a, Fam180a, Fam199x, Fam222a, Fam3a, Fam3c, Fat2, Fat3, Faxc, Fbxl16,
Fbxl17, Fbxl22, Fbxl7, Fbxo10, Fbxo3, Fbxo32, Fbxo4, Fbxw11, Fech, Fgd5, Fgf12, Fgf18, Fibcd1, Fign, Fiz1, Fkbp15, Flt4, Fnbp1l, Foxd3, Foxf1, Foxm1, Foxn1, Foxo3, Foxp3, Fras1,
Frem1, Fscn1, Fstl1, Fut9, Fxyd7, Rufy3, Fzd2, Fzd5, Gab1, Gabrb2, Gabrg1, Gabrg2, Gabrr1, Gak, Galnt3, Gapt, Gas7, Gatad2b, Gcnt1, Gcsam, Gdi1, Gdpd1, Gga2, Gigyf2, Ginm1,
Gins4, Gipc1, Gja1, Gjb2, Glg1, Gli2, Gmcl1, Gmeb2, Gmnc, Gnaq, Gng4, Golph3l, Gon4l, Gorasp1, Gpc6, Gpcpd1, Gpr12, Gpr137c, Gpr158, Gpr173, Gpr26, Gpr85, Gprc5a, Gprin3, Grid1,
Grik2, Grik3, Grin2a, Grin2d, Grin3a, Grip1, Gripap1, Grm5, Grm6, Grpr, Gsn, Gstm4, Gsto2, Gstt2, GSTT2B, Gtf3c2, Gtpbp10, Gtpbp2, H2bc21, H6pd, Has2, Hccs, Hcn1, Hdac4, Hdac9,
Hectd4, Hecw2, Hepacam, Hgsnat, Hif3a, Hipk2, Hk2, HLA-DOA, HLA-DOB, Hmg20a, Hmgb3, Hmmr, Hnf1a, Hook3, Hoxb5, Hoxd13, Hpgd, Hps1, Hs6st3, Hsdl1, Hsdl2, Hsp90aa1, Hspa12b, Hspa9, Hspb6,
Htr2c, Hunk, Ier2, Iffo2, Ifi209, Igf1, Igf2, Igf2bp3, Igsf9b, Ikbkb, Ikzf1, Il18bp, Il1r1, Il1rn, Il20ra, Il27, Il2rb, Ildr2, Impg2, Insr, Ints2, Ip6k1, Ipmk, Iqce, Irak3,
Isoc1, Itprip, Jade1, Jade2, Jag1, Jakmip3, Jazf1, Jcad, Jmy, Josd1, Jph2, Jph4, KAAG1, Kalrn, Kat6b, Katnbl1, Kcna1, Kcna4, Kcna6, Kcnk1, Kcnk4, Kcnk5, Kcnma1, Kcnn3, Kcnq4,
Kctd21, Kdm4a, KIAA0040, KIAA0408, KIAA1755, Kif16b, Kitl, Klf13, Klf6, Klf8, Klhdc7a, Klhdc8a, Klhl30, Klhl42, Klhl7, Klk7, Kmt2a, Kncn, Kpna4, Kras, Krt77, KRTAP10-2, KRTAP10-9, KRTAP4-4, Ksr2,
Ky, L1cam, Lama3, Lamc3, Lamp2, Lancl2, Larp4, Lasp1, Lclat1, Lcor, Lcorl, Ldb3, Lepr, Lgi2, Lgi4, Lgr4, Lhx3, LILRA1, LILRA2, Lims1, Lingo4, Liph, Lmcd1, Lnx2, Lonp2,
Lpin3, Lpp, Lrp2bp, Lrp8, Lrrc10, Lrrc15, Lrrc18, Lrrc51, Lrrc74a, Lrrc8b, Lrrk1, Lrrtm1, Lrrtm3, Lrtm2, Lsamp, Luzp1, Ly75, Lypd1, Lzts1, M6pr, Macc1, Map10, Map1a, Map2, Map3k10,
Map3k13, Marchf3, Marf1, Masp1, Masp2, Mat2a, Mat2b, Mbnl2, Mbnl3, Mchr1, Mcph1, Mctp1, Mctp2, Mdga1, Mecp2, Medag, Mef2d, Megf9, Mest, Met, Mex3c, Mfap3, Mfap3l, Mfap4, Mgat4a,
Mgrn1, Mia3, Mical3, Micos10, Micu3, Mid1, Minar1, Mindy2, Mkrn1, Mllt6, Mlxip, Mmd2, Mmp16, Mmp19, Mmp28, Mnt, Mobp, Mon2, Morn4, Mpi, Mpig6b, Mpo, Mpped2, Mr1, Mre11a,
Mrpl30, Mrpl43, Mrpl49, Msantd2, Mtcl3, Mtf1, Mtmr3, Mtpap, Mtpn, Mtss2, Muc21, Mylk, Mylk4, Myo5a, Myo6, Myocd, Myzap, Naa50, Nalf2, Nat9, Ncdn, Ndst1, Ndufaf4, Nebl, Nedd8,
Nefl, Negr1, Nek1, Nek11, Nek7, Neo1, Neurl1a, Nfatc4, Nfe2l1, Nfix, Nfs1, Nherf1, Nherf4, Nipa1, Nipal4, Nkain1, Nlk, Nlrp1a, Nos1ap, Nox4, Npas2, Npat, Npl, Nploc4, Npnt,
Nptx1, Nr1d2, Nr2c2, Nr2f1, Nrarp, Nrp1, Nrxn3, Nsd2, Nsd3, Ntn5, Nudcd3, Nudt11, Nufip2, Nutf2, Nwd2, Nxpe3, Nxph3, Nyx, Oaf, Oas1b, Oas2, Obsl1, Ogn, Onecut2, Opcml,
Ophn1, Or51e2, Ormdl1, Osbp, Osbpl5, Otud4, Otud7b, P2rx1, P2rx7, P2ry2, P4ha1, Pacsin1, Padi2, Pafah2, Parp8, Pax5, Pax6, Pax7, Pbld1, Pbx3, Pcdh10, Pcdh19, Pcdh7, Pcdh8, Pcdha1,
Pcdha10, Pcdha11, Pcdha12, Pcdha2, Pcdha3, Pcdha4, Pcdha5, Pcdha6, Pcdha7, Pcdha8, Pcdha9, Pcdhac1, Pcdhac2, Pclo, Pcsk5, Pcyt1b, Pdgfd, Pdik1l, Pdxp, Pdzd9, Pex19, Pgap6, Phf8, Phlpp2, Phospho1,
Phox2a, Pigz, Pip5k1b, Pip5k1c, Pipox, Pknox2, Plagl2, Plcb2, Plekhm2, Plod1, Plp1, Plp2, Plpp6, Plxnc1, Pmepa1, Pml, Pnkd, Pof1b, Pofut2, Pogk, Pola1, Polr2m, Pomt2, Pou2f2, Ppara,
Ppargc1b, Ppfia1, Ppfia4, Pphln1, Ppih, Ppm1h, Ppp1r11, Prdm10, Prepl, Prkaca, Prkag3, Prkar2b, Prkcq, Prkd3, Prkdc, Prom2, Proser2, Prrt1, Prune1, Prxl2b, Psapl1, Psd3, Psen1, Psmf1, Ptch1,
Pten, Ptgfr, Ptp4a1, Ptpn21, Ptprt, Pygo2, Qtrt2, R3hdm2, Rab11fip3, Rab27b, Rab36, Rab37, Rab3b, Rab4b, Rab5c, Rab6b, Rab8a, Rad17, Rad9a, Ralgps1, Ralyl, Ranbp10, Rap1gap, Rap2a, Rapgef6,
Rasgef1c, Rasl10a, Rassf3, Rassf5, Rbbp5, Rbfox2, Rbm14, Rbm20, Rbm28, Rbm33, Rbms2, Rc3h1, Dsc1, Rcan2, Rcor1, Rdh12, Pan2, Rer1, Rexo1, Rfesd, Rgs6, Rhobtb1, Rhobtb3, Rhod, Rhoj,
Ribc1, Rims2, Riox2, Ripk1, Rmnd5a, RNASE7, Rnasel, Rnd2, Rnf128, Rnf130, Rnf180, Rnf182, Ro60, Ror1, Rora, Rpusd4, Rtl4, Rtl5, Rtn4rl1, Rxra, Samd12, Samd4, Samd5, Sar1b, Sbf1, Sbno1,
Scamp5, Scml4, Scn2a, Scn3b, Scn5a, Scnm1, Sdc3, Sec14l1, Sec14l2, Sec14l5, Sec24c, Sec31b, Selenoi, Sema5a, Sepsecs, Septin1, Septin9, Serp2, Serpina9, Serpinb8, Setbp1, Setd1b, Sez6l, Sf3b4, Sfxn3,
Sgcb, Sgcd, Sgk2, Sh2d1b1, Sh3bgrl2, Sh3glb1, Sh3pxd2b, Sh3tc2, Shank2, Shb, Shc3, Shisa4, Shisa6, Shroom3, Sik2, Sim2, Sirpa, Slain1, Slamf1, Slc13a1, Slc16a2, Slc18a1, Slc1a2, Slc1a3, Slc1a4,
Slc22a3, Slc22a5, Slc24a1, Slc24a3, Slc25a15, Gda, Slc25a17, Slc25a19, Slc25a23, Slc25a36, Slc25a42, Slc27a1, Slc27a4, Slc29a4, Slc2a13, Slc30a7, Slc31a1, Slc35a4, Slc35b2, Slc35b4, Slc39a12, Slc39a13, Slc44a1, Slc46a1, Slc48a1,
Slc5a1, Slc5a5, Slc5a7, Slc5a9, Slc6a3, Slc6a6, Slc6a7, Slc7a11, Lat2, Slc9a1, Smagp, Smg1, Smyd5, Snap29, Snap91, Snca, Sncg, SNHG28, Snx13, Sobp, Sorbs2, Sorcs1, Sorcs3, Sox11, Sox6,
Sp7, Spats2l, Spcs3, Specc1l, Sphk2, Spon1, Spop, Sptbn1, Sptbn4, Spty2d1, Srgap1, Srgap3, Srpk2, Srpra, Srrm4, Srsf1, Srsf6, Ssbp3, Ssc4d, Ssh1, St3gal2, St6gal1, St6gal2, St6galnac6, St8sia3,
St8sia4, Stac, Stau2, Stc1, Stim2, Stimate, Stk16, Stmn1, Ston1, Strada, Strn3, Stx16, Stx1b, Stx3, Styx, Sumo3, Susd4, Syne2, Syngr2, Syngr3, Synj2, Synj2bp, Synpo2, Syp, Tango6,
Tank, Taok3, Tbc1d4, Tbc1d7, Tbx5, Tcf4, Tcf7l2, TCP10L2, Tdrd6, Tead1, Tead3, Tent4b, Tent5a, Tent5c, Tet1, Tfrc, Tgfa, Tgfbr1, Tgm2, Thap1, Thbs1, Thrb, Thsd4, Tigd5, Timm8a1,
Timm9, Timp3, Tlcd5, Tll2, Tlx2, Tmem132d, Tmem135, Tmem143, Tmem170b, Tmem198, Tmem201, Tmem225, Tmem45a, Tmem64, Tmem95, Tmod2, Tmod3, Tmprss3, Tmprss5, Tmtc3, Tnfrsf19, Tnfrsf21, Tnks2, Tnni1, Tnrc18,
Tor1aip2, Tpd52l1, TPD52L3, Tpgs2, Trank1, Trappc6b, Trdmt1, Trerf1, Trh, Trhde, Trim33, Trim36, Trim44, Trio, Trp53inp2, Trps1, Tshz2, Tspear, Tst, Ttc13, Tut7, Twist1, Txlnb, Tyro3, Ubd,
Ube2e2, Ubl3, Ubqlnl, Uck2, Unc5d, Upf2, Usp27x, Usp31, Usp32, Usp33, Usp42, Usp46, Usp47, USP6, Vangl1, Vezf1, Vgll3, Vkorc1l1, Vps13a, Vps13d, Vps36, Vps39, Vwa5b1, Was, Wdcp,
Wdr72, Wee2, Wnt11, Wnt2, Xkr5, Xpr1, Yaf2, Zbtb10, Zbtb6, Zc2hc1a, Zc3h12c, Zc3h7a, Zc4h2, Zdhhc15, Zdhhc9, Zfand3, Zfp146, Zfp260, Zfp319, Zfp423, Zfp503, Zfp512b, Zfp654, Zfp672, Zfp687,
Zfp746, Zfp865, Zfx, ZFY, Zhx3, Zic3, Zic4, Zkscan8, Zmat3, Zmpste24, Zmym2, ZNF362, ZNF558, Zscan12

Gene list: mmu-miR-695
